USF1_ENCODE
Homo sapiens, Enrichr library ENCODE and ChEA Consensus TFs from ChIP-X

Set type: target genes near binding peaks of a transcription factor in ChIP experiments

Genes (1423):
AATF ABCB6 ABHD17B ABRACL ACAD9 ACAP2 ACBD6 ACOX1 ACSL3 ACTG1 ACTMAP ACY1 ADAM10 ADAMTS6 ADAR ADAT3 ADCK1 ADISSP ADNP ADNP2 AFF4 AGTRAP AHCYL2 AIDA AKAP1
AKAP10 AKAP11 AKR1A1 AKR7A2 AKT1S1 ALDH16A1 ALDH3A2 ALDH4A1 ALDH6A1 ALG1 AMDHD1 AMDHD2 AMMECR1L AMPD2 ANAPC13 ANAPC5 ANGEL1 ANKHD1 ANKHD1-EIF4EBP3 ANKRD12 ANKRD27 ANLN ANXA6 AP1S2 AP3D1
AP4M1 AP5Z1 APEX1 APP APRT ARAP1 ARFGEF2 ARHGAP12 ARHGDIA ARL2 ARL2-SNX15 ARL3 ARL8B ARMC1 ARMC9 ARMCX3 ARMCX6 ARPC5 ARRDC3 ARSK ASAH1 ASPH ASPSCR1 ASXL2 ATF1
ATF4 ATF6B ATF7IP ATG14 ATG2B ATG3 ATG5 ATIC ATOSA ATP5MC1 ATP5PB ATP6AP1 ATP6V0B ATP6V0C ATP6V0D1 ATP6V0E1 ATP6V0E2 ATP6V1A ATP6V1C1 ATP6V1D ATP6V1E1 ATP6V1G1 ATP6V1H ATP7A ATPAF2
ATXN2 ATXN3 AVL9 AVPI1 B3GALT6 B3GAT3 B3GNT9 BAX BBC3 BBS9 BCAS3 BCKDHA BCL6 BCL7A BEX2 BHLHE40 BHLHE41 BLM BLOC1S1 BLOC1S1-RDH5 BLOC1S3 BMI1 BMP2K BNIP3L BOD1
BOLA1 BORCS6 BPTF BRCA2 BRI3 BROX BSG BTBD7 BTF3L4 BUB3 C12orf43 C14orf132 C15orf61 C19orf25 C19orf47 C19orf48P C1orf174 C1QTNF2 C2orf42 C2orf76 C6orf52 C7orf25 C9orf43 C9orf85 CACUL1
CACYBP CAD CAHM CALR CAMK2D CAMKK1 CAMLG CAMTA1 CANX CAPN10 CAPN7 CATSPERD CBX6 CC2D1B CCAR1 CCDC124 CCDC126 CCDC32 CCDC38 CCDC47 CCDC61 CCDC9 CCNB1 CCNG2 CCNT1
CCNYL1 CD164 CD2BP2 CD46 CD63 CDC50A CDCA4 CDIP1 CDK20 CDK4 CDK7 CDV3 CEBPA CENPM CENPN CENPP CEP120 CEP162 CEP57 CEP63 CEP95 CERS6 CFDP1 CFL1 CFL2
CGN CHAF1A CHCHD3 CHIC1 CHM CHMP4A CHSY1 CIAO2A CIART CIPC CISD2 CLCN4 CLCN5 CLCN6 CLCN7 CLIP4 CLK2 CLK4 CLN3 CLN6 CLPSL2 CLTA CLTC CLUH CMC2
CMIP CMTR2 CNDP2 CNNM2 CNOT4 CNPPD1 CNPY2 CNPY3 COA7 COL6A4P1 COMMD10 COMMD3 COMMD3-BMI1 COMMD4 COMMD8 COMMD9 COMTD1 COPRS COPS7A COPZ1 COQ4 COQ7 CORO7 CORO7-PAM16 COX5A
CPEB4 CPT1A CRB3 CREB3L4 CREBRF CRY1 CS CSTB CTIF CTNS CTSA CTSB CTSD CUL3 CUL4A CUL5 CUTA CYP20A1 CYTH3 D2HGDH DACT3 DAZAP1 DAZAP2 DBI DBP
DCAF11 DCAF13 DCK DCPH1 DCTN4 DCTN5 DDB2 DDIT3 DDX31 DDX39A DDX3X DDX42 DDX5 DDX54 DENND6A DEPDC1 DEPDC7 DFFA DGLUCY DHDDS DHPS DHX33 DHX35 DHX9 DIAPH1
DIP2B DLEU2 DLG1 DLG2 DLX2 DNAAF1 DNAAF19 DNAJB9 DNAJC12 DNAJC13 DNAJC16 DNAJC8 DNPH1 DOHH DOLK DPAGT1 DPH1 DPP7 DRC3 DRC9 DUS3L DUSP1 DUSP3 DUSP7 DVL2
DYM DYRK1A DYRK1B E2F1 E2F3 E2F6 EARS2 EEF1D EEF2 EEF2K EFEMP2 EFTUD2 EGLN2 EIF1B EIF2S1 EIF3A EIF3B EIF3F EIF3K EIF4A1 EIF4A3 EIF4B EIF4E EIF4EBP3 EIF4G1
EIF4H EIF5A2 ELAVL3 ELK1 ELP3 EMC2 EME1 EML4 ENC1 ENKUR ENO1 ENO2 ENOPH1 EPB41 EPB41L4B EPC1 EPG5 ERCC6 ERP29 ESF1 ESYT1 ETF1 ETFDH ETV1 EXOC1
EXOSC5 FAABTP FADD FAF1 FAHD1 FAM117A FAM13A FAM13B FAM168B FAM174C FAM76B FBXL2 FBXL5 FBXO31 FBXO32 FBXO33 FBXW4 FCGRT FDX2 FDXR FEM1A FEN1 FER FHOD1 FKBP5
FKBPL FLAD1 FLCN FLJ42351 FMC1 FMR1 FNDC3B FNDC8 FNIP1 FOXD1 FOXD3 FOXM1 FOXRED1 FOXRED2 FRAS1 FUBP3 FUCA2 FUNDC2 G6PC3 GAA GABARAP GADD45B GALE GALNS GALT
GAPDH GAS5 GATAD1 GATB GATD1 GBX2 GEM GEMIN7 GEMIN8 GET3 GET4 GGA2 GGN GID4 GIGYF2 GIPC1 GIT2 GK GLA GLMP GLYR1 GMFB GMNN GMPPA GNA13
GNB2 GNL2 GNL3L GNPDA1 GNPTG GNS GOLGA5 GOLIM4 GPATCH3 GPR176 GPSM2 GPX1 GRK4 GRN GRPEL2 GTF2A1 GTF2B GTF2H1 GTF3C4 GUF1 GUSB GUSBP11 GYG1 H2AC12 H2AZ1
H2BC12 HACL2 HAGH HAPSTR1 HBP1 HCFC1R1 HCFC2 HDAC4 HDAC5 HDGFL2 HDLBP HEATR1 HECTD3 HELQ HERC5 HERPUD1 HEXA HEXA-AS1 HIF1A HINFP HIVEP1 HMGCL HMGN1 HMGN2 HMGN4
HMGXB3 HMOX1 HMOX2 HNRNPA3 HNRNPD HNRNPDL HNRNPH2 HNRNPH3 HNRNPL HNRNPM HNRNPUL1 HOGA1 HOOK2 HOTAIRM1 HOXA1 HOXA4 HOXA7 HOXB7 HOXC10 HOXC13 HOXC9 HOXD1 HPD HPS1 HPS3
HPS5 HS1BP3 HSD11B1L HSD17B14 HSDL1 HSF2 HSPA9 HSPBAP1 ID2 IDUA IER5 IGF2R IKBKB ILF3 IMP4 INSIG1 INTS6 INTU IP6K1 IPO13 IPO4 IPO7 IRF9 IRS2 ISG20
ISOC2 JMY KANSL1L KAT5 KAT6A KAT7 KBTBD2 KCTD5 KDM4B KDM4C KDM6A KHDRBS1 KHK KHSRP KIAA0513 KIAA0586 KIDINS220 KIFC2 KLC4 KLF15 KLF16 KLF3 KLF6 KLHL12 KLHL21
KLHL22 KLHL24 KLHL28 KLLN KMT2E KPNA3 LACTB2 LAMP1 LAMTOR1 LAMTOR3 LAMTOR4 LAMTOR5 LAP3 LAPTM4B LATS2 LDAH LDHA LGALS8-AS1 LIG3 LIN52 LIN54 LIN7B LINC00652 LINC01465 LMLN
LMNB1 LMTK2 LNPK LOC100129917 LOC100270804 LOC100272217 LOC100289361 LOC100506023 LOC100506713 LOC100506804 LOC256880 LOC283922 LOC284023 LOC440600 LOC652276 LONP1 LONRF3 LPIN2 LPXN LRFN4 LRIG3 LRP8 LRPPRC LRRC37A3 LRRC58
LRRC8D LSM5 LTAP1 LTBP4 LUC7L2 LZTFL1 LZTS2 M6PR MAFF MAFG MAFG-AS1 MAN1B1 MAP1LC3B MAP2K1 MAP4K1 MAPK1 MAPK12 MAPK3 MAPRE1 MAPRE2 MARCHF8 MARF1 MATCAP2 MATR3 MAX
MBD5 MBD6 MBTD1 MCCC1 MCCC2 MCM2 MCM7 MCM8 MCOLN1 MCRIP1 MCUR1 MDN1 MED13 MED13L MED28 MEGF9 MEPCE METAP1D MEX3D MFHAS1 MFSD1 MFSD11 MGA MICOS13 MICU1
MIEN1 MIGA2 MIMS1 MINDY2 MIPEP MIR1238 MIR1282 MIR1292 MIR148A MIR181A2HG MIR378D2 MIR3912 MIR3917 MIR3928 MIR4470 MIR4471 MIR4522 MIR484 MIR611 MIR615 MIR632 MIR636 MIRLET7I MITD1 MLX
MMAB MMS19 MNT MOB2 MORC2 MPV17 MRM1 MRPL15 MRPL2 MRPL27 MRPL30 MRPL36 MRPL41 MRPS18C MRPS2 MRRF MSTO1 MTCH1 MTCH2 MTDH MTERF3 MTFP1 MTHFR MTM1 MTSS2
MTX3 MVK MXD3 MYDGF MYL12A MYO9A NAA40 NAA50 NAB2 NACC1 NAGK NAGLU NAGPA NANP NAPA NARF NATD1 NCKAP1 NCOA6 NDUFA7 NDUFAF5 NDUFB6 NDUFS6 NEAT1 NEMP1
NEU1 NEURL2 NFATC3 NFKBIB NFX1 NLE1 NME1 NME1-NME2 NME2 NMRAL1 NNT NOL6 NOL8 NOP10 NOP14 NOP56 NPL NPM1 NPTN NPTX1 NPY1R NR1D1 NR1D2 NR3C2 NR6A1
NRAS NRBF2 NRDC NSMCE2 NSUN2 NT5DC2 NTHL1 NTMT1 NUAK2 NUCLEOLIN NUDCD3 NUDT9 NUP188 NUS1 NXT2 ODAD3 OGDH OGDHL OR2A14 ORAI1 ORAI2 ORC4 ORC6 OSBP OSBPL1A
OSBPL2 OSBPL8 OSER1 OSGEP OSGEPL1 OSTM1 OTUD1 OTUD3 PABPN1 PAK1IP1 PALB2 PANK3 PARP6 PBXIP1 PC PCBP1 PCED1A PCGF2 PCID2 PCIF1 PCM1 PCOTH PDCD6 PDCD6IP PDE12
PDK2 PDP1 PDPR PDX1 PECR PEPD PER1 PES1 PET117 PEX7 PFKFB2 PGPEP1 PHC3 PHF20 PHF20L1 PHKG2 PI4KA PIAS2 PIAS4 PICALM PIERCE1 PIGP PIH1D1 PIKFYVE PIP4K2C
PIP4P1 PIP5K1A PITX3 PKN1 PKN2 PLA2G12A PLA2G4C PLA2G6 PLBD2 PLCG1 PLCG2 PLD3 PLEKHG2 PLEKHH3 PLIN2 PLS3 PMVK PNISR PNPLA7 PNPO PNPT1 POC1A POGK POGLUT1 POLDIP2
POLE3 POLR1B POLR1G POLR3A POLR3C POLR3D POP1 PPA1 PPCS PPFIBP2 PPM1H PPP1R12B PPP1R13L PPP1R27 PPP1R3B PPP2R3C PPP3R1 PPP4R1L PPRC1 PPT1 PRDX4 PRDX6 PRELID1 PRKAR1A PRKAR2B
PRKCE PRKCSH PRMT3 PRORP PRPF3 PRPF39 PRPSAP2 PRRC2C PRXL2A PSAP PSMB10 PSMB3 PSMD9 PSME3IP1 PTBP1 PTCH1 PTDSS1 PTEN PTGES2 PTMA PTPDC1 PTPN23 PTPRS PUS1 PYCR2
QKI QSOX2 QTGAL QTRT1 RAB11FIP1 RAB21 RAB22A RAB24 RAB29 RAB31 RAB3GAP2 RAB3IL1 RAB5A RAB7A RABEP1 RAD17 RAD23A RAD50 RAD51AP1 RAD51D RAD51L3-RFFL RAD9A RAET1K RAI14 RAP2A
RAPGEF3 RAPGEF6 RASSF3 RBBP4 RBBP6 RBM15 RBM15B RBM18 RBM19 RBX1 RC3H2 RCAN1 RCBTB1 RCCD1 RCHY1 RCOR3 RELB RELL1 REPIN1 RETREG2 REV1 RFESD RFK RGL1 RGL2
RGS9BP RHEBL1 RHNO1 RIC1 RIDA RIMOC1 RIOK3 RITA1 RLF RLIM RMC1 RMND1 RNASEK RNASEK-C17orf49 RNF115 RNF145 RNF146 RNF181 RNF185 RNF19B RNF44 RNFT2 RNH1 RNMT RPA1
RPL13A RPL13AP5 RPL19 RPL23 RPS28 RPUSD4 RRAGB RRAGC RREB1 RSPRY1 RUFY1 RUSC1-AS1 S100A6 SACK1G SAE1 SARM1 SC5D SCAMP3 SCAMP4 SCARB2 SCFD2 SCLY SCO2 SCPEP1 SCYL1
SDF4 SDHC SDR39U1 SEC11C SEC23IP SEC24A SEH1L SELENOH SEPHS2 SEPTIN2 SERF2-C15ORF63 SETD6 SETMAR SF3B1 SFXN2 SGMS1 SGO1 SGSH SGTA SH2D5 SH3GL1 SHMT1 SHPK SIK3 SIRAL1
SIRT1 SIRT2 SKAP2 SKIC3 SLC12A7 SLC16A1 SLC16A13 SLC17A5 SLC20A1 SLC25A10 SLC25A13 SLC25A32 SLC25A33 SLC25A36 SLC25A38 SLC25A46 SLC25A51 SLC25A6 SLC26A11 SLC26A2 SLC2A13 SLC31A2 SLC33A1 SLC35A5 SLC35B2
SLC35D4 SLC35E3 SLC35F6 SLC35H1 SLC36A1 SLC37A3 SLC38A1 SLC38A2 SLC38A7 SLC39A1 SLC39A10 SLC39A11 SLC39A8 SLC43A1 SLC49A4 SLC60A2 SLC61A1 SLC66A1 SLC68A1 SLMAP SMAD2 SMAD6 SMAD7 SMC3 SMCR8
SMIM26 SMNDC1 SMYD4 SNAP29 SNHG29 SNIP1 SNN SNORA14B SNORA21 SNORA50C SNORD104 SNORD110 SNORD49A SNORD49B SNORD74 SNORD75 SNORD76 SNORD77 SNRNP48 SNRPA SNRPC SNRPE SNX13 SNX16 SNX2
SNX30 SNX8 SOCS2 SOCS5 SPAG9 SPATA2L SPCS2 SPG11 SPG21 SPNS1 SPOCD1 SPPL3 SPRED1 SPRED3 SPRING1 SPRYD4 SRBD1 SRD5A1 SREK1 SRFBP1 SRM SRPRA SRSF2 SRSF3 SSR1
SSR3 ST13 ST3GAL5 ST6GALNAC3 STAT3 STEEP1 STK17B STK25 STK33 STK4 STMN1 STRBP STT3A STT3B STX3 STX4 STX6 SUB1 SUMF1 SUMO3 SUPT16H SUPV3L1 SYNGAP1 SYNRG TADA1
TAF1 TAF12 TAF4B TAF5L TAF6L TAF8 TAF9 TASP1 TATDN2 TBC1D13 TBC1D15 TBC1D17 TBC1D20 TBC1D5 TBCEL TBK1 TCEAL1 TCEAL8 TCEAL9 TCEANC TCERG1 TCN2 TDG TEF TEN1
TEN1-CDK3 TESK2 TEX10 TFAP4 THAP5 THAP6 THAP8 THNSL1 THOC6 THRAP3 THUMPD2 TIGD5 TIGD6 TIMELESS TIMM10 TIMM13 TIMM22 TIMM8A TIMM9 TLE3 TLE6 TM7SF3 TM9SF4 TMA16 TMED10
TMEFF2 TMEM102 TMEM116 TMEM126B TMEM131 TMEM147 TMEM14C TMEM150A TMEM169 TMEM185B TMEM192 TMEM258 TMEM60 TNFAIP3 TNKS2 TNPO2 TOGARAM1 TOM1 TOM1L2 TOMM20 TOP1 TOP3A TOPORS TOR1A TOR3A
TP53INP1 TPD52L2 TPP1 TPP2 TPRG1L TRAPPC2L TRAPPC6A TRAPPC8 TRIM11 TRIM25 TRIM37 TRIP6 TRMO TRMT1 TRMT6 TRPM7 TRUB2 TSC1 TSC2 TSLIG1 TSN TSNARE1 TSPEAR-AS1 TSR2 TSR3
TTC3 TTLL11 TTLL4 TUBA1B TUG1 TXLNG TXNDC12 TXNL1 U2AF2 U2SURP UBA52 UBAP2 UBAP2L UBE2B UBE2D3 UBE2G1 UBE2Q1 UBE2S UBE4B UBFD1 UBN1 UBR5 UBTD1 UBXN1 UBXN6
UCKL1 ULK3 UNC79 UNG UPF2 UQCC5 UQCC6 UQCR11 UQCRC2 URB2 URGCP UROD USF2 USO1 USP14 USP15 USP2 USP27X USP28 USP31 USP32 USP36 USP9X USPL1 UTP11
UTP18 UTP20 UTP25 UVRAG UVSSA VAC14 VAPA VGF VMA12 VMA21 VMA22 VPS11 VPS16 VPS18 VPS26A VPS26C VPS33A VPS35 VPS35L VPS37B VPS37C VPS41 VPS50 VPS8 VTN
WASHC2A WASHC2C WASHC4 WASHC5 WBP2 WDFY1 WDR19 WDR4 WDR43 WDR6 WDR62 WDR75 WDR77 WDSUB1 WEE1 WIPI1 WSB1 WWP2 XKR9 XPNPEP3 XPO1 XRN2 XRRA1 YAF2 YBX1
YBX2 YPEL5 YTHDF1 YWHAB ZBTB1 ZBTB21 ZBTB24 ZBTB25 ZBTB37 ZBTB40 ZC3H10 ZC3H11A ZC3H18 ZC3H4 ZCCHC7 ZCWPW1 ZFP36L2 ZFP62 ZFP91 ZFP91-CNTF ZFYVE1 ZFYVE26 ZMYM6 ZMYND12 ZNF202
ZNF207 ZNF263 ZNF292 ZNF318 ZNF322 ZNF324 ZNF367 ZNF503 ZNF503-AS2 ZNF507 ZNF512 ZNF526 ZNF706 ZNF775 ZNF778 ZNF789 ZNF815P ZNF84 ZNRF2 ZRANB2 ZSWIM4 ZSWIM8 ZZZ3
